Organism: Saccharomyces cerevisiae S288C
Source: Alliance of Genome Resources disease annotations
Evidence codes: IEA electronic annotation; IMP mutant phenotype; ISS sequence or structural similarity

Associated genes (4):
- GCD2 (translation initiation factor eIF2B subunit delta): implicated via orthology, IEA based on Eif2b4 (Mmu) | implicated, ISS based on EIF2B4 (Hsa) PMID:25860149
- GCD6 (translation initiation factor eIF2B catalytic subunit epsilon): implicated via orthology, IEA based on EIF2B5 (Hsa), Eif2b5 (Mmu) | implicated, IMP PMID:14993275; IMP PMID:30115954; ISS based on EIF2B5 (Hsa) PMID:14993275; 1 more
- GCD7 (translation initiation factor eIF2B subunit beta): implicated, IMP PMID:14993275; IMP PMID:30115954; ISS based on EIF2B2 (Hsa) PMID:14993275; 1 more | implicated via orthology, IEA based on EIF2B2 (Hsa)
- GCN3 (translation initiation factor eIF2B subunit alpha): implicated, IMP PMID:14993275; IMP PMID:33334879; ISS based on EIF2B1 (Hsa) PMID:14993275; 1 more

Further genes annotated to more specific terms (1):
GCD1

Disease: leukoencephalopathy with vanishing white matter
A leukodystrophy characterized by variable neurologic features resulting from deficiency in astrocyte maturation, including progressive cerebellar ataxia, spasticity, and cognitive impairment associated with white matter lesions on brain imaging with onset from early infancy to adulthood.
Identifier: DOID:0060868
Synonyms: CACH; CACH/VWM; childhood ataxia with central nervous system hypomyelination; childhood ataxia with central nervous system hypomyelinization; VANISHING WHITE MATTER DISEASE; vanishing white matter leukodystrophy
Parent terms: is a autosomal recessive disease; is a leukodystrophy; is a ovarian disease; is a Leukoencephalopathies
Child terms with annotated genes: leukoencephalopathy with vanishing white matter 5 (1); leukoencephalopathy with vanishing white matter 4 (1); leukoencephalopathy with vanishing white matter 3 (1); leukoencephalopathy with vanishing white matter 2 (1); leukoencephalopathy with vanishing white matter 1 (1)
